Organism: Homo sapiens
Source: Harmonizome dataset DISEASES Text-mining Gene-Disease Association Evidence Scores 2025
Set type: disease
Association: gene-disease associations from automated text-mining of biomedical literature
Measurement: association by text-mining

Genes (582):
CD4 IFNG CD8A IL10 DHFR BAG1 TNF UPRT IL6 IL4 IL2 PFN4 PFN3 IL1B DHFR2 CRP IL17A MORN1 ALB PFN1 MICOS13 CD99 MYD88 TLR2 TLR4
STAT1 NLRP1 ERVW-1 ACE ERV3-1 ERVFRD-1 IL1A TGFB1 IL18 PXDN PXDNL GPT CD40 MYO1B PRF1 TOX4 IDO1 CCR5 ITGAX CCL2 CXCL10 IL5 TLR9 ITGAM TBX21
LMLN CENPV CXCL8 IFNA1 CD9 CSF2 CD40LG IL13 RHD STAT3 IDO2 TLR3 IFNB1 MST1R CD19 FOXP3 CETN1 PTPRC ATF6B HSPA4 CD86 IRGM GBP1 CD80 CD44
CASP1 CCL3 CCL5 STAT6 CD68 FCGR3B NFKB1 IL15 CCR2 FCGR3A AGRN GAPDH HLA-B CSF3 MYH14 CCL4 ICAM1 IFNGR1 IL27RA CXCL9 PIK3CD PIK3CG PIK3CB IL22 ACTB
H2BC21 GBP2 F2 TLR7 PIK3CA AKT1 XRCC5 IRF8 CXCR3 SELL NOD2 CKM CKMT2 CKB CKMT1B HLA-A PRTN3 IL33 ATAD1 CTSL MAPK15 KLRG1 USP18 CASP3 NOS2
B2M ITIH4 LAMP1 IL7 MOG F3 BCL2 GZMB ARG1 TRAF6 GJB2 NLRP3 SUB1 ADA IL1R1 TNFRSF1A IL12RB1 CXCL1 CD274 CD34 TLR5 HLA-G HSP90AA1 RNASEH2B MAPK1
SOCS1 CCR7 CETN2 TP53 RNASEH2C IL7R TUB IRF3 MPO CD28 MTOR ISG15 UNC93B1 CD69 JAK1 INS PLK1 FDPS CPSF3 IRF1 NELFCD HSPD1 CX3CR1 OTOF FASLG
GPT2 MYC CXCR4 NLRC4 IFNA2 IFNAR1 CD209 TNFRSF8 JUN GABARAPL2 GBP5 MBP MIF ATG3 IL9 GBP7 HSPB6 CD1D L1CAM NCAM1 MMP9 SAMHD1 RNASEH2A MORC1 AIM2
NFKBIA ENO1 TBL1X LSM11 AIF1 PRDM13 STAT2 HPRT1 PTGS2 GABARAPL1 PARS2 MAPK3 ENO2 IL10RA CTLA4 TYK2 ITGAL CD3E IRGC CALM3 CASP8 CBS AOC3 CD1C ATG5
HSP90AB1 AFP TLR1 HLA-DRB1 NLRP12 CD27 DNAH8 IFNA17 SOCS3 ATG7 REL CCL11 CISH SRC CD276 EOMES PRKG1 CD163 IL12RB2 CXCL11 MYO1C CD5 DHODH IFNA4 BECN1
ERAP1 CALML3 CP HP CYCS IFNA8 IFNA6 PRDM1 VCAM1 TH IFNA14 CALML6 NTPCR SLC17A1 IFNA5 IFNA13 CALML5 IFNA16 IFNA10 IFNA7 CALML4 IFNA21 CD59 IFIH1 LTA
GYPC BATF3 SLCO6A1 GBP3 MAPK14 RAG1 LGI1 CD1B JAK2 TLR8 C3 GFAP HAVCR2 IL3 CSF1 HDAC9 RAG2 ATG16L1 CD1A RELA IL17RA EGF GAD1 IL21R CD1E
DHPS IL17F EGFR SERPINA1 CYBB BCL6 TXN CAMLG UQCRFS1 CLEC7A CXCL13 TRIM21 TLR6 HDAC3 MME GLB1 CTSS HLA-C STX11 PRL NLRP13 OCLN GJB6 NLRP6 IFNGR2
CXCR5 CGAS ACE2 ICOS UNC13D TSPYL2 ULK1 CD38 NOD1 LOC102723407 MRC1 ACR DERL1 NLRP8 IRF4 CD79A GGPS1 NRL BDNF POMC CCR1 EIF2S1 IRAK1 FCGR1A H2AC20
H2AC18 AMPH EEF1A1 TOX NCR1 ROM1 PIK3C3 ARG2 ADCY10 FN1 NAIP HIF1A UPP2 CD2 CYP3A4 IRF7 CXCL12 OR10H5 PLP1 FUT4 PNMA2 RAB5A CTSC LAG3 ITGAE
PIK3C2A KDELR1 IRAK4 RBP3 ANXA5 DPYSL5 SOCS2 LCK IKBKG G6PD CXCR2 PPP3R1 SAG AHR EIF2AK2 IL23R NT5E CTSB HLA-DQB1 OXT ABCA4 PDP1 CST2 ADK BIN1
P2RX7 GSDMD BST2 SCARB1 EEF1A2 AARS1 DERA LTF CCK SLC20A2 ITGB2 PTH CD74 IL2RA NPHS1 CORO7-PAM16 DNAJB1 IL27 SORT1 STXBP2 MX1 RAB11A DRD1 SLC1A2 BEST1
HLA-DQA2 IRF9 SERPINC1 LY75-CD302 STAT5B RCVRN TBK1 NGF NFATC3 BTK SCARB2 TFRC FAS CNTNAP2 ATG12 CCL19 GATA3 MXRA8 KAT2A HLA-DRA TOR1B PTGS1 PLCE1 CIITA EPO
CCL22 MYOC LY75 SDC1 IFIT1 ADAR CX3CL1 KLRK1 CCL20 CD52 PPIG TYMS CD36 CXCL2 EIF4A2 PECAM1 CD200 SASS6 H6PD PYCARD PAPPA HLA-DQA1 TDO2 H4C7 TIMP1
PKM EIF4A1 CR2 C4A PAX5 MAVS PPARG ELANE MAPK8 S100A11 H4C6 USP17L24 CASP9 FOXE3 SIGLEC1 YME1L1 FOS CCL7 PNP MYORG MEFV CD63 MAF NPHS2 FCGR2A
H3-3B RIPK3 ADCY9 PDCD1LG2 LRR1 SLC11A1 PSMB8 APOE ENTPD1 FDXR GBP6 KLK3 KAT2B CXCL5 RIPK1 IL23A IFNAR2 TPI1 H3C13 H3-4 FCGR2B IL1RN UPP1 DRD5 TG
STAT5A IGF1 CIDEB NFKBID COL4A1 H3-5 CENPA CD33 HLA-E IL26 CARD9 DHX58 ATL1 EPRS1 CALR PGK2 CARD8 ESR1 APP SH2D1A HLA-DRB5 CCL21 NPIPB9 PGAM2 H3C12
KLRD1 HSPA1B RSAD2 PANX1 MYOF MAOA CD55 IFITM1 GMFB IL33R LGALSL ATP12A SKA3 MPPE1 BCL2L1 IL4R TUBE1 IFI16 IL17RC GOLPH3 RAB30 GAD2 DRD2 LGALS3 BATF
IFITM3 KIT SPN TAB1 SKP1 TNFAIP3 ATP4A

Gene set: Toxoplasmosis
A coccidiosis that has_material_basis_in protozoan Toxoplasma gondii. The parasite effects most genera of warm-blooded animals, including humans, but the primary host is the felid (cat) family. Animals are infected by eating infected meat, by ingestion of feces of a cat that has itself recently been infected, or transmission_by mother to fetus. The symptoms include bilateral, nontender cervical or axillary lymphadenopathy, fever, malaise, myalgia, hepatosplenomegaly, anemia and leukopenia. (Human Disease Ontology, DOID_9965)
